mature B cell differentiation involved in immune response
Sus scrofa, Gene Ontology annotations

The process in which a naive B cell acquires the specialized features of a mature or memory B cell during an immune response.

Identifier: GO:0002313
Parent terms: is a B cell activation involved in immune response; is a mature B cell differentiation
Child terms with annotated genes: germinal center B cell differentiation (4); marginal zone B cell differentiation (6); plasma cell differentiation (1); memory B cell differentiation (1)
Aspect: biological process
Evidence codes: IEA electronic annotation

Genes annotated directly (1):
- GPR183 (G protein-coupled receptor 183): involved in, IEA

Further genes annotated to more specific terms (11):
- DLL1 (delta like canonical Notch ligand 1)
- IL21 (interleukin 21)
- PHF14 (PHD finger protein 14)
- PTK2B (protein tyrosine kinase 2 beta)
- MFNG (MFNG O-fucosylpeptide 3-beta-N-acetylglucosaminyltransferase)
- POU2AF1 (POU class 2 homeobox associating factor 1)
- NFKBIZ (NFKB inhibitor zeta)
- CDH17 (cadherin 17)
- ST3GAL1 (ST3 beta-galactoside alpha-2,3-sialyltransferase 1)
- LFNG (LFNG O-fucosylpeptide 3-beta-N-acetylglucosaminyltransferase)
- DOCK10 (dedicator of cytokinesis 10)
